Set: N-Dealkylated tolterodine
Species: Homo sapiens
Database: Harmonizome dataset HMDB Metabolites of Enzymes
Link: http://www.hmdb.ca/metabolites/HMDB13972
Set type: metabolite
Association: protein-metabolite associations by manual literature curation
Measurement: association by literature curation

Genes (9):
CYP2C9, CYP2C19, CHRM1, CYP3A4, CHRM3, CHRM5, CHRM2, CHRM4, CYP2D6
